Gene set: SNF5
Organism: Saccharomyces cerevisiae
Source: YeastEnrichr library PPI Hubs BioGRID 2018
Set type: interaction partners of the named gene

Genes (52):
- RTT102 (Rtt102p)
- PUF3 (mRNA-binding protein PUF3)
- LSM4 (U6 snRNA complex subunit LSM4)
- SNF11 (Snf11p)
- SPT10 (Spt10p)
- GCN5 (histone acetyltransferase GCN5)
- MCM1 (transcription factor MCM1)
- GCN4 (amino acid starvation-responsive transcription factor GCN4)
- HEK2 (Hek2p)
- RAD4 (Rad4p)
- GAL11 (Gal11p)
- SNF5 (Snf5p)
- HAP4 (transcription factor HAP4)
- ARP9 (Arp9p)
- MTF1 (RNA polymerase specificity factor)
- RIO2 (protein kinase RIO2)
- SNF2 (SWI/SNF catalytic subunit SNF2)
- HIR2 (Hir2p)
- ORC1 (origin recognition complex subunit 1)
- HTA1 (histone H2A)
- SPT21 (Spt21p)
- HHF2 (histone H4)
- MMS22 (Mms22p)
- ABF2 (DNA-binding protein ABF2)
- RTT106 (Rtt106p)
- HHF1 (histone H4)
- VPS1 (dynamin-like GTPase VPS1)
- SNF12 (Snf12p)
- RCK1 (putative serine/threonine protein kinase RCK1)
- YAP1 (DNA-binding transcription factor YAP1)
- SWI1 (Swi1p)
- TAF9 (chromatin modification protein)
- HTB1 (histone H2B)
- ISW1 (chromatin-remodeling ATPase ISW1)
- CBC2 (nuclear cap-binding protein subunit CBC2)
- COX20 (Cox20p)
- DSN1 (MIND complex subunit DSN1)
- SIZ1 (SUMO ligase SIZ1)
- HHT2 (histone H3)
- ARP7 (Arp7p)
- CCR4 (CCR4-NOT core exoribonuclease subunit CCR4)
- SWP82 (Swp82p)
- RPC82 (DNA-directed RNA polymerase III subunit C82)
- SRB4 (Srb4p)
- HIR1 (Hir1p)
- TAF14 (TATA-binding protein-associated factor TAF14)
- SNF6 (Snf6p)
- PRP43 (DEAH-box ATP-dependent RNA helicase PRP43)
- DHH1 (DExD/H-box ATP-dependent RNA helicase DHH1)
- MED7 (mediator complex subunit MED7)
- HHT1 (histone H3)
- SWI3 (Swi3p)
